# embryonic heart tube development (GO:0035050)

Organism: Danio rerio
Source: FishEnrichr library GO Biological Process GeneRIF Predicted zscore
Set type: genes predicted for the term from their co-expression with genes already linked to it

Genes (90):
- actc2 (actin, alpha, cardiac muscle 2)
- actn2b (actinin, alpha 2b)
- adgra2 (adhesion G protein-coupled receptor A2)
- ahr2 (aryl hydrocarbon receptor 2)
- amotl2a (angiomotin like 2a)
- avpr1aa (arginine vasopressin receptor 1Aa)
- bag3 (BAG cochaperone 3)
- bmp10 (bone morphogenetic protein 10)
- cav1 (caveolin 1)
- ccdc80 (coiled-coil domain containing 80)
- cdh5 (cadherin 5)
- crip2 (cysteine rich protein 2)
- cxcl18b (chemokine (C-X-C motif) ligand 18b)
- ddit3 (DNA damage inducible transcript 3)
- dll4 (delta like canonical Notch ligand 4)
- dtnba (dystrobrevin, beta a)
- dusp6 (dual specificity phosphatase 6)
- egfl7 (EGF like domain multiple 7)
- ehd1b (EH domain containing 1b)
- eng (endoglin)
- epas1b (endothelial PAS domain protein 1b)
- erg (ETS transcription factor ERG)
- fermt2 (FERM domain containing kindlin 2)
- flt1 (fms related receptor tyrosine kinase 1)
- gas6 (growth arrest specific 6)
- gata4 (GATA binding protein 4)
- gata5 (GATA binding protein 5)
- gata6 (GATA binding protein 6)
- heg1 (heart development protein with EGF like domains 1)
- hes1 (hes family bHLH transcription factor 1)
- hspb11 (heat shock protein, alpha-crystallin-related, b11)
- hspb7 (heat shock protein family B (small) member 7)
- hspg2 (heparan sulfate proteoglycan 2)
- igf2b (insulin like growth factor 2b)
- igfbp6b (insulin like growth factor binding protein 6b)
- il4r.1 (interleukin 4 receptor, tandem duplicate 1)
- il6st (interleukin 6 cytokine family signal transduce)
- itga5 (integrin subunit alpha 5)
- jam3b (junctional adhesion molecule 3b)
- kank3 (KN motif and ankyrin repeat domains 3)
- kcnh6a (potassium voltage-gated channel subfamily H member 6a)
- kdm6ba (lysine demethylase 6Ba)
- kdr (kinase insert domain receptor (a type III receptor tyrosine kinase))
- kdrl (kinase insert domain receptor like)
- klf6a (KLF transcription factor 6a)
- ldb3a (LIM domain binding 3a)
- lrrc39 (leucine rich repeat containing 39)
- ltbp3 (latent transforming growth factor beta binding protein 3)
- mcamb (melanoma cell adhesion molecule b)
- mical2a (microtubule associated monooxygenase, calponin and LIM domain containing 2a)
- msna (moesin a)
- msrb3 (methionine sulfoxide reductase B3)
- mustn1b (musculoskeletal, embryonic nuclear protein 1b)
- myo18ab (myosin XVIIIA b)
- myo1cb (myosin Ic, paralog b)
- myo1ea (myosin IEa)
- nkx2-5 (NK2 homeobox 5)
- notch1b (notch receptor 1b)
- nppa (natriuretic peptide A)
- nppb (natriuretic peptide B)
- pard6gb (par-6 family cell polarity regulator gamma b)
- plxnb2a.1 (plexin b2a, tandem duplicate 1)
- popdc1 (popeye domain cAMP effector 1)
- popdc2 (popeye domain cAMP effector 2)
- ppp2r3a (protein phosphatase 2, regulatory subunit B'', alpha)
- prdm5 (PR domain containing 5)
- rhoua (ras homolog family member Ua)
- rnf207b (ring finger protein 207b)
- rock2a (rho-associated, coiled-coil containing protein kinase 2a)
- ror2 (receptor tyrosine kinase-like orphan receptor 2)
- septin9a (septin 9a)
- serpine1 (serpin peptidase inhibitor, clade E (nexin, plasminogen activator inhibitor type 1), member 1)
- socs3a (suppressor of cytokine signaling 3a)
- spry4 (sprouty homolog 4 (Drosophila))
- stat3 (signal transducer and activator of transcription 3 (acute-phase response factor))
- tbx20 (T-box transcription factor 20)
- tfpi2 (tissue factor pathway inhibitor 2)
- tgfb2 (transforming growth factor, beta 2)
- tgfb3 (transforming growth factor, beta 3)
- tie1 (tyrosine kinase with immunoglobulin-like and EGF-like domains 1)
- tmem88a (transmembrane protein 88 a)
- tnfrsf1a (tumor necrosis factor receptor superfamily, member 1a)
- tnnt2a (troponin T type 2a (cardiac))
- tpm4a (tropomyosin 4a)
- trim63a (tripartite motif containing 63a)
- trpv4 (transient receptor potential cation channel, subfamily V, member 4)
- uqcrb (ubiquinol-cytochrome c reductase binding protein)
- vap (vascular associated protein)
- vclb (vinculin b)
- wnt4 (wingless-type MMTV integration site family, member 4)
